Disease: Malignant neoplasm of lung
Species: Homo sapiens
Database: DisGeNET, all sources
UMLS: C0242379
Class: Neoplastic Process

Score 0.3 or more (266):
BRCA2, TP53, KRAS, BRAF, EGFR, ERCC1, GSTP1, PIK3CA, PTEN, STK11, BAP1, VHL, PPP2R1B, CHRNA3, CHRNA5, CHRNB4, SLC67A1, TP63, CHEK2, CLPTM1L, FEN1, RAD52, ACTB, AKT1, APC,
FAS, CCND1, CAV1, RUNX3, CDH13, CDKN1A, CDKN1B, CDKN2A, CRP, MAPK14, CTNNB1, CYP1A2, CYP1B1, CYP2A6, CYP2E1, CYP24A1, ACE, EPHX1, ERBB2, ERBB3, ESR1, FGFR1, FHIT, FOXM1, GSTM1,
GSTT1, NRG1, HRAS, IFNG, IL1B, IL6, IL10, MCL1, MET, MMP1, MPO, MTHFR, MYC, OGG1, PRKN, PCNA, SERPINA1, MAPK1, MAPK3, MAP2K7, RAF1, RARB, SOX2, SOX9, SPP1,
TERT, TGFB1, TNF, TP73, TYMS, XPC, BECN1, IL24, RASSF1, CD274, MIR146A, MIR155, MIR21, MIR31, HMOX1, TLR4, MIR193A, DNMT3A, EGR1, GPX1, IL2, TGFBR2, MIR30A, CASP8, NOTCH3,
PRDX1, ROBO1, SFTPD, ANXA2, DAPK1, DPYD, JUN, NOS2, MIR34B, MIR98, MIR4435-2HG, APOE, DDR1, CCN2, GJA1, GCLC, PON1, SFTPB, PDCD4, BIRC5, FASLG, EFEMP1, FGFR2, GAST, GATA6,
HES1, MARCKS, MMP10, STAT5A, TFRC, WNT5A, WT1, CXCL14, PRDX6, USP18, ERGIC3, RTEL1, MIR222, MIR410, ADA, JAG1, MAP3K8, ERCC6, FOS, GPX3, CCN1, PTGIS, UGT2B17, SLC7A5, RIOX2,
RICTOR, MIR10A, MIR34C, BCL2L1, CDKN1C, FOSB, JUNB, JUND, NFYA, PTMA, SLC3A2, TTR, RAMP2, SOX30, DNAI7, DAB2IP, APOA1, APOC3, ATOX1, AZGP1, CEACAM1, CA12, CCND2, CCNG1, CHRNA7,
EEF2, EMX2, FGF9, GC, GJB1, IRF1, LECT2, NOTCH2, NPPA, PPBP, RAD21, CCL18, SELENOP, TEP1, SELENBP1, DOK2, CLCA2, COX17, ADAM28, PTPRT, HEY1, SND1, SLCO1B3, PYCARD, ALX4,
BHLHE41, ANKRD18A, MIRLET7BHG, MIR127, MIR154, MIR224, MIR370, MIR432, MIR494, MIR487B, A2M, ANK3, SERPING1, CALML3, CES1, CHRNA2, CLTB, COL6A1, CPE, DNASE1L3, DOK1, EFNB2, FOSL2, GRB7, ID3,
IDS, IGBP1, MPP1, PGGT1B, HTRA1, RIT1, SMARCC1, STIM1, TSHR, TYRP1, IL1R2, IKBKG, PDLIM4, RNASET2, MAP4K4, IER2, SECISBP2L, IQSEC1, SPRY2, SMC2, EHMT2, RCHY1, HILPDA, SIDT2, CHST15,
TMEM45A, EAF2, AVPI1, ATG101, DOK3, STN1, CWH43, ACSM1, LMNTD1, MIR136, MIR302D, MIR369, MIR409, MIR511, MIR938, CCAT1

Score 0.1 to 0.3 (266):
HYKK, IREB2, HLA-DRB1, HLA-A, HLA-DQA1, MSH5, HORMAD2, C2, MTMR3, POLR1H, APOM, POLR1HASP, VTI1A, DCBLD1, NAT2, ABCF1, ACTA2, PARP1, AGER, AHR, ALB, ALDH1A1, ALK, APEX1, ASCL1,
ATM, AXL, BAX, BCL2, CFB, BMI1, BRCA1, MYRF, TMEM258, CASP3, CAT, CCK, CD44, CDH1, CDK2, CDK4, CDKN2B, CEACAM5, CEACAM3, CEACAM7, CHRNA4, CRK, CRYZ, CSF2, CSF3,
CTLA4, CTNND1, CYP1A1, CYP2B6, CYP2D6, CYP3A5, CYP21A2, TIMM8A, NQO1, DMBT1, DNMT1, DNMT3B, E2F1, EGF, EPHA2, EIF4E, ELANE, ENO2, EPHB2, ERCC2, ERCC5, ESR2, EZH2, FGF2, FOXO3,
FN1, MTOR, FUS, GABBR1, GABPA, GLI1, GSTM2, HDAC1, HGF, HIF1A, HLA-DQA2, HLA-DRB9, HLA-L, HMGB1, HNRNPA2B1, HSPA4, HSPB1, HSPB2, HSP90AA1, IFI27, IGF1, IGF1R, IGF2, IGFBP3, CXCL8,
IL17A, JAK2, KRT19, FADS1, EPCAM, SMAD2, SMAD4, MDM2, MDM4, ME1, MGMT, MLH1, MMP2, MMP7, MMP9, MMP12, ABCC1, MSH3, MT-CO2, MUC1, NFE2L2, NFKB1, NME1, NOTCH1, NOTCH4,
SERPINE1, PDCD1, ABCB1, PIK3CB, PIK3CD, PIK3CG, POU5F1, PPARG, MAPK8, MAP2K1, PSG2, PSMD9, PTGS2, PTHLH, PXN, RAC1, RAD51, RET, ABCE1, ROS1, RRM1, CCL2, CXCL12, SEMA3F, SHOX2,
SKP2, SLC2A1, SMARCA4, SOD2, SP1, STAT3, ZEB1, TCF19, NKX2-1, TTF1, TWIST1, VDR, VEGFA, VEGFC, VIM, XPA, XRCC1, XRCC3, CXCR4, SCLC1, AIMP2, HMGA2, ABCC3, TNFSF10, TNFRSF10B,
PROM1, WHR1, HSPB3, GPRC5A, KLF4, GRAP2, FADS2, ABCG2, KEAP1, MVP, BCL2L11, TRIM10, FRY, RBM5, FLOT1, HCG9, YAP1, ZNRD2, AHSA1, TSBP1, DCTN6, PPP1R13L, POLR1G, GADD45G, MORF4L1,
TRIM31, WIF1, TUSC2, CRIPTOP6, DKK1, EPB41L3, TBC1D9, SIRT1, SMUG1, RNF19A, POLDIP2, HPGDS, EML4, SETD2, FOXP3, TMED7, WWOX, RBFOX1, MKS1, SLC12A9, AHRR, STAMBPL1, RNF39, OR5V1, OR12D3,
ARHGAP24, PGBD1, ATAD1, MUC16, UCN3, SLCO6A1, MUCL3, PSORS1C1, PPP1R18, COPD, NEAT1, ZFP57, TICAM2, GSTK1, MALAT1, SFTA2, RPL18P11, LINC00243, TRIM26BP, LINC01194, MIR125A, MIR145, MIR182, MIR205, MIR210,
MIR34A, HCG18, HCG17, MIR486-1, POU5F1P3, POU5F1P4, HNRNPA1P1, HOTAIR, TMED7-TICAM2, MSH5-SAPCD1, MEI4, TSBP1-AS1, HORMAD2-AS1, MTCO2P12, H3P23, H3P10

Score below 0.1, mostly text-mined (3640):
CYP19A1, GAPDH, HSPA5, ICAM1, RPSA, MMP3, MMP13, MSH2, NBN, PLK1, RBL2, SPARC, AURKA, TIMP1, TNKS, MSLN, CADM1, BBC3, MARCKSL1, WLS, AFAP1-AS1, MIR126, MIR143, MIR17HG, BSG,
CHEK1, CLU, COL11A2, ELAVL2, ERBB4, FGFR3, FOXO1, GRP, GSK3B, FOXA1, IFNB1, KIF5B, LGALS1, MYCL, NRAS, NTRK1, DDR2, PTPA, PRKAA1, PRKAA2, SNAI1, SOAT1, TCF7L2, XRCC5, LEPQTL1,
SOCS3, PRMT5, FSTL1, MEG3, PRR11, CHPT1, ACKR3, AKR1B10, CIP2A, DHDDS, COL18A1, MIR144, MIR17, MIR183, MIR195, MIR19B1, MIR200C, MIR203A, MIR206, TMX2-CTNND1, ANXA1, XIAP, BMP4, CASP9, CD40LG,
CDK5, COL4A5, COMT, COX8A, CXADR, CYP3A7, CYP2A13, EPAS1, GLB1, GSTM3, H2AX, FOXA2, HTC2, IGFBP7, IL7, IDO1, CD82, KDR, STMN1, SMAD7, PAEP, PRKAB1, PTBP1, PTK2, PTN,
S100A4, SRC, SULT1A1, TIMP3, TOP2A, TXN, SCGB1A1, SEMA3B, TFPI2, AXIN2, ADAM9, NRP1, SLIT2, LILRB1, ATP2C1, TLR9, NLRP2, TMPRSS4, SEMA6A, CDCP1, TET1, SLC2A10, MYO18B, CBLL2, MIR140,
MIR29A, CDKN2B-AS1, COMMD3-BMI1, CYP3A7-CYP3A51P, NAT1, ACR, AKT2, ANGPT1, AR, BDNF, BRS3, CASR, CHI3L1, KLF6, CRMP1, CTAG1B, AKR1C1, DDIT3, GPC5, FGFR4, FOLR1, HNRNPC, HOXA9, IFNA1, IFNA13,
IL6R, IL7R, KIT, LEP, LIG1, LIG4, LRP1, SMAD3, MCC, MST1R, MUC4, NEDD9, PKM, PLAU, PRKCA, PTPN11, RARA, SCD, CXCL5, SFRP1, SOX4, SST, TAFAZZIN, TCF21, TGM2,
TP53BP1, TPT1, UBE2N, VIP, CCDC6, FOSL1, CUL4A, EIF3A, NR1I2, IL32, PPIG, KL, ADIPOQ, GDF15, HDAC9, HNRNPDL, NDRG1, POSTN, CXCR6, CPSF4, RALBP1, CKAP4, UBE2C, ZHX2, BRD4,
WWTR1, DKK3, GDE1, UGT1A1, PCBP4, MUL1, MTDH, CTCFL, CTAG1A, LIN28B, MIRLET7C, MIR137, MIR150, MIR223, MIR27A, MIR30C1, MIR30C2, MIR338, MIR196B, MIR451A, MIR495, MIR499A, UCA1, ACLY, ADRA1A,
ADRA2B, ALPP, ANXA5, APRT, AQP1, ARR3, BMP2, CAMP, CD9, CDK1, CHRNA1, CLDN7, ATF2, CREBBP, CRKL, CUX1, CYP3A4, DAP, DECR1, EDNRA, PTK2B, FOXF1, FLT4, FUT4, GHRH,
GPR42, GRPR, HDAC2, TNC, IGFBP2, IL1A, IL4, IL9, IL15, INSR, ITGB1, LOX, LTA, MCAM, MFAP1, MTR, MTRR, MYCN, NEU1, NTRK2, PAH, SERPINB2, PAK1, PDK1, PGR,
PLAG1, PRRX1, PRKAR1A, MAPK6, RASA1, RPE65, RPL36A, S100A2, SHMT1, SNAI2, SMARCA1, SOD1, SPG7, SSTR2, SSTR4, ST13, STAT5B, ADAM17, TGFBI, THBS1, TNFRSF1A, TRAF6, UVRAG, VAV1, VIPR1,
WNT7A, BAG6, RASSF7, CCN4, MBD2, F2RL3, NEURL1, LPAR2, ARHGEF2, NAPSA, NR1I3, DNM1L, TRIM13, CIB1, PDPN, FAM168A, DGCR5, RGS17, RBMS3, LINC00328, ZMYND10, IL17D, ERRFI1, ZNF654, FBXW7,
PAG1, ASH1L, METTL3, PNO1, ANKRD36B, WNK1, FSD1, ZNF322, PPP1R2C, TRIM11, FSD1L, LCS1, IL33, CIMIP1, MIR149, MIR20A, MIR214, MIR221, MIR23A, MIR29B1, MIR29B2, MIR33A, MIR449A, CXADRP1, SFTPA1,
SFTPA2, CD24, ACTN4, ALDH2, ANGPT2, ARHGDIB, STS, ATR, AVP, CA9, CALCA, CASP7, CBR1, CCNB1, CD38, CD47, CDK6, CDX2, CEBPA, CFL1, CFTR, CLPTM1, CMA1, CPOX, CREB1,
CSF1R, CTSL, DAB2, DACH1, DCN, DLX5, DMP1, DUSP1, DUSP4, DUSP6, DVL3, E2F3, ECT2, ENO1, EPHA3, EPHB4, ERCC4, ETS1, F2R, FOLR2, FUT8, GPC3, GPT, NR3C1, CXCL1,
GSN, CFH, HK1, PRMT1, HSP90AB1, IRF8, IGFBP1, IGFBP4, IKBKB, IL1RN, IL2RA, CXCR2, IL12A, IL13, IRF3, IRS1, ITGB3, KRT8, LGALS3, LGALS3BP, CYP4F3, MAD2L1, MAGEA3, MBL2, MEF2D,
MEN1, MMP14, MST1, MTAP, MUC5AC, MUTYH, MXI1, NHS, YBX1, PDPK1, PECAM1, PGF, PIM1, PIN1, PLA2G2A, PLA2G4A, PLG, PML, PSMA4, PTPRA, PVT1, RAD9A, OPN1LW, RMRP, MAPK12,
CCL20, CCL21, MAP2K4, SRSF1, SLC16A1, SMARCA2, SPOCK1, TBX1, PRDX2, TGFA, THBD, TIMP2, HSP90B1, TXNRD1, UBE2I, VDAC1, EZR, WNT1, YWHAZ, BTG2, ARHGEF5, MIA, RBM10, AXIN1, PLA2G10,
CUL3, AKR1C3, DLK1, NRP2, CFLAR, SPHK1, SQSTM1, USP14, AURKB, PTTG1, COX5A, PTGES, BCAR1, HUWE1, ARL4C, TRIM28, RBM6, PAK4, ATG7, IGF2BP1, CTCF, NES, HPSE, PRDX3, BTG3,
RAB40B, EBNA1BP2, PTP4A3, LZTS1, SMG1, SRRM2, SEC14L2, KIF4A, CABYR, LATS2, MCAT, SGSM3, MCTS1, PSAT1, IL22, SIRT6, MAP3K20, SOX18, NSD3, PBK, MYDGF, SALL4, HHIP, NANOG, CD276,
MAP1LC3B, SPRY4, RASSF5, SOX7, ING5, MAK16, RSPO3, HTRA3, EGLN2, NLRP3, DDX53, MED19, DDIAS, IL27, LINC00319, RAB37, SOX2-OT, MIR107, MIR10B, MIR142, MIR18A, MIR186, MIR197, MIR19A, MIR200B,
MIR22, MIR32, MIR93, MIR135B, MIR339, MIR375, MIR608, LINC02605, ACP5, ADCYAP1, ADCYAP1R1, ADH1C, ADH5, AGT, ALDH3A1, ANPEP, BIRC2, BIRC3, KLK3, AQP5, AREG, RND3, ARRB1, ATF3, BACH1,
BCL2A1, PRDM1, BPHL, CAD, CALCR, CASP5, RUNX2, CCNH, CD36, CD40, CD74, CDC42, CDH2, CDKN2C, CHKA, CHUK, CCR6, ABCC2, SLC31A1, CPD, CSF1, CSH2, CTNND2, CTSB, CYP2C19,
CYP2C9, CYP2F1, CYP17A1, DDX3X, DPP4, DRD2, ATN1, HBEGF, DUSP2, TYMP, EIF4G1, ELAVL4, ELF3, ELK3, EMP1, ENG, EPHB1, ETV4, F2RL1, FASN, FBP1, FGF1, VEGFD, FLT1, FLT3,
FOLH1, FUT1, G6PD, XRCC6, GAB1, GAS6, GATA3, GDF1, GDF10, GDNF, GGT1, GJB2, GCLM, GLS, GSTA1, GTF2H1, HELLS, HK2, HLA-B, HMGA1, NR4A1, HOXA5, HOXD3, HP, ID1,
IDH2, IL6ST, CXCR1, INSM1, ISG20, ITGA5, ITGAV, JAK1, KRT7, LAMB3, LDHA, LMO1, LUM, TACSTD2, MB, MBD1, MCM2, MEOX2, MPG, MRC1, MSI1, MYD88, NUCLEOLIN, NEDD4, NEK2,
NFATC1, NTS, NTSR1, OPRM1, PAX6, PDGFRA, PDK4, PLA2G1B, PLRG1, POMC, PPARA, PPARD, PPIA, PRKDC, MAPK7, PROS1, PSMD7, MOK, RB1, RELA, REN, REV3L, RNASEL, RNH1, RPS6KA3,
RRAD, S100A8, S100A9, S100B, SAI1, SARS1, SAT1, SATB1, CCL5, CCL22, CX3CL1, SET, SRSF5, SLC1A5, SLC5A2, SLC6A2, SLC19A1, SLPI, STAT1, SYK, SYT1, TAC1, TAGLN, TAP1, TBXA2R,
TCF4, TEAD1, TERC, TFAP2A, TFAP2C, THBS2, THY1, TK1, TLE1, TM7SF2, TMPO, TNFRSF1B, TRAF2, TSC1, TSG101, UCHL1, USF2, VIPR2, WEE1, NSD2, YY1, PRDM2, PTP4A1, DEK, NR4A3,
NCOA3, PLA2G6, RECK, PARG, TNFSF11, PEA15, HYAL2, IQGAP1, TIMELESS, MBD4, BTRC, SPAG9, PRC1, ANGPTL1, USP10, USP8, MTA1, EXO1, MSC, PIWIL1, KIF23, NPEPPS, EEF1E1, CIRSR, CARTPT,
RGS6, PCLAF, RASSF2, SCO2, AKT3, SRA1, PDCD6, ABCC5, EBI3, RABEPK, ABCC4, LANCL1, AKR1A1, TUBA1B, PIAS3, CPQ, FBLN5, KAT5, AGR2, NPRL2, KDM5B, SMR3B, COPS5, TENT4A, DNAJB4,
WDR5, KLF8, KLRK1, MMRN1, SIRT2, NINL, KDM1A, USP33, SATB2, USP24, LARP1, CRTC1, SEZ6L, TSPAN12, SNHG1, SUN2, ABI3BP, POT1, AGO1, PELP1, POLL, TMEM97, TBK1, ATL1, MZB1,
KLF3, POLK, HDAC7, TDP2, RSF1, SHC3, MBD3, DUOX1, DLL4, SARS2, TDP1, USE1, RETN, PDSS2, AICDA, MTA3, TRIB3, HAMP, OPRPN, GAS5, NOD2, GORASP1, STK33, GGCT, WDR77,
VTCN1, SUV39H2, LIN28A, LINC00472, ASRGL1, SRCIN1, NECTIN4, NUF2, HOPX, AFAP1L2, EGLN3, CYTOR, IL17F, CYGB, OR2AG1, IL34, LYPD4, PDIK1L, PLB1, SHISA3, SPAAR, CRTC2, TRIM65, CCNY, TRIM59,
ARMH1, MACC1, SKA2, CENPW, FENDRR, MIR122, MIR130B, MIR134, MIR139, MIR187, MIR191, MIR196A2, MIR204, MIR23B, MIR25, MIR301A, MIR320A, MIR96, XRCC6P5, MIR148B, MIR330, MIR335, MIR361, MIR423, MIR146B,
FLVCR1-DT, RASSF10, MNX1-AS1, PRB2, MIR33B, MIR411, MIR660, CCR2, MIR876, MIR708, MIR1284, MIR1246, MIR1236, HOTTIP, LINC01672, PCAT6, KLRC4-KLRK1, MIR5100, H3P28, ABCA4, ABL1, ABO, ACACA, ADAM8, ADARB1,
ADM, ADRB2, AGTR1, AGTR2, AK4, ALOX15, ALOX15B, ALPI, AMFR, ANXA4, APAF1, ARG2, RHOA, ASAH1, ASS1, ATF4, ATHS, ATOH1, ALDH7A1, B2M, BAG1, BARD1, BMP6, BMP7, BNIP3,
BRDT, KLF5, BUB1, BUB1B, TSPO, C5AR1, CA8, CA11, CALM1, CALR, RUNX1, CBS, CD1D, CD14, CD28, CD80, CD86, CD34, CD59, CD68, CDC6, CDC20, CDC25A, CDK7, CDKN3,
CEBPB, CGA, CHKB, CHRNB3, CKS1B, CCR1, CCR4, COL1A1, COX7A1, CLDN3, CRABP2, CRYGD, CSH1, CSTA, CTSD, CX3CR1, CYBB, CYLD, CYP2D7, CYP27B1, CD55, BRINP1, GADD45A, DHX9, GSDME,
DIO3, DKC1, DNASE1, DPYSL2, DPYSL3, DSC3, DSG3, DSP, DVL1, EDN1, EDNRB, EEF1A2, EIF4A2, ELK1, CTTN, EP300, ETFA, ETS2, EWSR1, EYA2, F3, ACSL3, FER, FOXC2, FLNA,
FLNB, FRA16D, FUT2, FYN, GABRA3, GATA2, GATA4, GBE1, GCK, GHR, CBLIF, GLDC, GLI2, GLUD1, GPX2, GPX4, GSPT1, GZMB, HIC1, HNF4A, HOXA1, HOXA11, HOXB@, HOXC8, HOXD13,
HPGD, HPRT1, HSD11B2, HSPA1A, HSPA1B, HSPA2, HSPA9, DNAJB1, IAPP, ICAM3, IDH1, CFI, IL2RB, IL18, ING1, EIF3E, IRF2, IRF5, IRF6, ITGA2, EIF6, ITPKA, JAK3, KARS1, KCNH1,
KCNK3, KPNA2, KRT5, KRT17, L1CAM, LAMC2, LCN2, LEPR, LGALS9, LIF, LMNA, LMO7, LOXL2, LPP, TM4SF1, NAA10, SMAD6, MAGEA1, MAGEA2, MAGEA4, MAP1B, MDK, MAP3K5, ATXN3, MMP8,
MMP11, MNAT1, MSR1, MT1A, MT1G, MT1JP, MT1X, MT-CO1, NUDT1, MTHFD1, MYLK, NF1, NF2, NFKBIA, GNE, NMB, NME2, NPC1, OAT, ODC1, TNFRSF11B, OXA1L, PAFAH1B1, REG3A, PDCD2,
PDGFRB, ENPP2, SERPINF1, PER1, PFKFB3, PFN2, PGD, PGK1, PIK3R1, PLEK, PMS1, POLB, POLD1, PPP1R1A, PPP2R1A, PRG2, PRKCB, PRKCD, PTH, PTGS1, PTK7, PTMAP4, PTPN3, PTPN13, PTPRD,
RAC3, RAD17, RAP1A, RBBP6, REG1A, RNASE3, BRD2, RNU2-1, SNORD15A, RORB, RORC, RPL17, RPS6KA1, S100A6, S100A13, SERPINB3, SERPINB4, SCT, CCL4, CCL7, CCL19, CXCL6, CXCL11, SDC1, SFRP4,
ITSN1, SIAH2, ST6GAL1, SIX1, SLC5A5, SLC6A3, SLCO2A1, SLIT3, HLTF, SMO, SNCA, FSCN1, SQLE, SRY, ST14, STAT6, NEK4, SUV39H1, TRBV20OR9-2, TEK, TERF1, NR2F2, TFDP1, TGFBR1, TGFBR3,
SEC62, TNFAIP3, TOP1, CRISP2, TRC-GCA24-1, UBA7, SUMO1, UCP2, UGT8, NR1H2, USP1, VCAM1, TRPV1, WNT3, WNT7B, XIST, XPO1, XRCC4, ZYX, MOGS, PAX8, USP7, REEP5, TFEB, MAFK,
TUSC3, SHOC2, CUL5, USP9X, H4C9, H4C1, H4C4, H4C6, H4C12, H4C11, H4C3, H4C8, H4C2, H4C5, H4C13, H4C14, MAD1L1, ULK1, NR0B2, CAVIN2, CUL4B, MAP4K3, PPM1D, IFITM1, RUVBL1,
USO1, PSMG1, NUMB, SOCS1, IRS2, TNFRSF6B, FADD, TNFRSF10D, TNFRSF10A, IL18R1, HDAC3, ALKBH1, APLN, PER3, CHRNA6, PLOD3, TRPA1, LIMD1, HAP1, PKD2L1, SYT7, USP6, LATS1, PDCD5, LRRFIP1,
XPR1, MTA2, CACNA2D2, CD163, LONP1, NTN1, QKI, GTF2IRD1, RBM39, CYTIP, TRAF4, ISG15, KDM4A, VGLL4, CCP110, IST1, SPATA2, MELK, SETDB1, KIF14, WDR1, HDAC6, HDAC5, SH2B3, FRAT1,
ABCB6, EDIL3, RAD50, LRPPRC, OPTN, TOB1, FAM13A, G3BP1, ZNF197, STUB1, TUBB3, NOD1, DLC1, RACK1, NDC80, TACC3, MERTK, FST, NXF1, CRTAP, SEMA4B, PRDX4, HTATIP2, SLC34A2, SLCO1B1,
TXNIP, IGF2BP3, KHDRBS1, USP39, CCL27, PGRMC1, PPARGC1A, LYVE1, SUB1, EHD1, STIP1, SLC27A3, SLC27A2, RIPK3, ADAMTS8, CEP43, ZWINT, WDHD1, STRAP, POLI, KLK8, ITGA11, XRN2, VASH1, CILK1,
MAPRE1, PTGR1, TRIM32, TPX2, LIMCH1, FAIM2, KDM4B, PHLPP2, KANK1, NEDD4L, DICER1, SIRT5, RYBP, TARDBP, CBX7, CD2AP, NUP62, LDOC1, CIZ1, SPDEF, TNFAIP8, PRDX5, ARMC8, TRIM58, SAMHD1,
SH2B1, TMEM98, ATRNL1, PRPF31, FBXW2, PHGDH, FBXO22, LHX6, HAVCR1, FOXD3, FOXP1, DKK4, DKK2, AGO2, IL37, IL17C, IL17B, DHDH, PDLIM3, TOX3, POLM, DLL1, TRIB2, RGCC, PHPT1,
DROSHA, UHRF1, CCDC106, LINC00312, ERVW-1, STOML2, G0S2, F11R, ING4, DCTN4, NUSAP1, ZBTB7A, ATRAID, MAGEC2, REV1, DCDC2, PIAS4, METTL13, PTRH2, NLK, RAB23, TREM1, KRT20, DDIT4, UGT1A7,
FEV, XAF1, TRIM44, TRIT1, SYTL2, ESRP1, CC2D1A, SDHAF2, LAMTOR1, SLC52A1, ANO1, CEP55, PBRM1, NAT10, MOB1A, BRF2, LARP6, STYK1, LGR4, TNFRSF19, SOX6, ASAP3, NDC1, BTBD7, CHFR,
WWC3, RCC2, SULF2, RPRM, DIABLO, SLC2A4RG, PMEPA1, TWSG1, PNPLA2, RAB25, SMURF1, PELI1, S100A14, GATAD2B, KLHL1, POLD4, CXCL16, ACE2, AFAP1, TP53AIP1, PRDM16, GOLPH3, NSD1, BCL11B, PINK1,
LYNX1, PRR14, TRPM8, FTO, BIRC7, FAT4, RIOX1, TBL1XR1, E2F8, ELMO3, SHCBP1, TLCD3A, RABEP2, PDCD1LG2, HM13, SLC38A1, MAGED4B, SHARPIN, ITCH, REG4, MAGT1, KAT8, ANTXR1, LOXL4, MINDY4,
CAMKK1, SARNP, ZBED3, SNORD35B, SPINK7, SPZ1, MFSD2A, TNS4, SNHG7, SACK1A, SNORD14B, SNORD14C, SNORD14D, SNORD14E, WNT3A, ABCC10, CABLES1, CAVIN3, CDCA5, SLC46A1, LINC00313, ARL11, ANIB1, HSPA12B, H4C16,
TPPP2, TC2N, KLF17, CHODL, ROMO1, SIK1, SGO1, SLFN5, CCDC116, APOBEC3H, DACT2, DNAJB1P1, IMMP1L, DAND5, RDM1, PRSS55, CT83, MARCHF8, ALKBH3, HOXA11-AS, MAPK15, NEIL2, TMEM196, IS1, CLCP1,
H19, HNF1A-AS1, LYPD5, DOK7, SNHG15, TUSC1, ZAR1, S100A7A, LINC01139, RSPO2, NANOS3, GSEC, LIAT1, HAGLR, LINC00336, MIRLET7A2, MIRLET7B, MIRLET7I, MIR106A, MIR129-2, MIR130A, MIR132, MIR141, MIR15B, MIR184,
MIR185, MIR198, MIR212, MIR26B, MIR27B, MIR299, MIR30D, MIR9-3, MIR99A, LINC00857, MIR324, MIR328, MIR367, MIR374A, PLF, MIR378A, MIR379, MIR381, MIR383, RGMB-AS1, H4C15, MIR431, MIR485, MIR490, MIR493,
MIR193B, MIR497, MIR517A, MIR503, MIR506, SCFV, GGTLC5P, MIR564, MIR615, MIR622, MIR641, MIR663A, LINC00460, GGTLC3, LINC01433, MAGED4, POTEF, GGT2P, KRT8P3, GGTLC4P, MIR300, MIR873, MIR301B, MIR937, C20orf181,
SYCE1L, TMC6, SACK1A-AS1, MIR1224, BOP, MIR1244-1, ZEB2-AS1, LINC00673, LUCAT1, OCLN, MINCR, MICA, RPL17-C18orf32, RAB4B-EGLN2, ERVK-2, ERVK-12, ERVK-20, ERVK-22, H3P12, ERVK-18, ERVK-11, PGR-AS1, ERVK-32, MNS16A, AADAC,
AAMP, ABCA1, ABCA3, ACAT1, ACP1, ACTBP2, ACYP2, ADAR, ADCY1, ADD1, ADH1B, ADORA3, AP2A1, NR0B1, AHSG, AK2, ALCAM, ALDH1A3, ALDOA, ALOX12B, AMPD1, AMPH, AMY1A, AMY1B, AMY1C,
AMY2A, AMY2B, ANK1, ANXA3, APCS, APEH, APOB, AQP8, AQP3, ARAF, ARF6, ARHGAP1, ARHGAP5, ARHGAP6, BMAL1, ARSA, ASL, ASNS, SERPINC1, ATD, ATF1, ATP1A1, ATP12A, ATP2A2, ATP2A3,
ATP4A, ATP6V1E1, ATP7B, BAD, BAK1, BCAT1, BCL2L2, BCL6, BCL9, BCR, BCYRN1, BLK, BMP1, BMX, BST1, KLF9, BTF3P11, C1QBP, CA2, CALB2, CALM2, CALM3, CALU, CANX, CAPNS1,
CASP1, CASP2, CASP10, CAV2, CBL, SERPINH1, CCNA2, CCND3, CCNG2, CCT6A, CD2, CD19, CD22, TNFRSF8, TNFSF8, CD33, ENTPD1, ENTPD5, CD69, CD70, CD79A, CD151, CDC25B, CDC25C, CDC34,
CDH4, CDH5, CDH11, CDK3, CDKN2D, CETN1, CHAT, CHGA, CHM, CHN1, TPP1, CCR3, CCR7, CCR8, CNGB1, PLK3, CNN1, CNTN1, COL4A1, COL4A2, COL6A3, COL11A1, COL12A1, CP, CPB2,
CLDN4, CR1, CRH, HAPLN1, CRY1, CRY2, CRYAB, CSE1L, CSNK1E, CSNK2A1, CSNK2A2, CSNK2B, VCAN, CSTB, CSTF2, CTSG, CTSK, CTSS, CYP2C18, CYP4B1, CYP27A1, DAPK3, DAXX, DBH, DCC,
DCK, DDB2, DDOST, DDX5, DHCR24, DLD, DMD, SARDH, DNM2, TRDMT1, DRD1, DRD4, DSC2, DSPP, DTX1, DTYMK, DUSP5, DUT, DYRK1A, E2F2, ECE1, ECH1, S1PR1, LPAR1, EEF1A1,
EEF1B2, EEF1G, EFNA1, EFNA3, EIF4EBP1, EIF4G2, ELAVL1, ELN, MARK2, EMP2, EMP3, ENO3, EPHA1, EPHA4, EPHA5, EPHA7, EPHA8, EPHB6, EPHX2, EPO, EPOR, EPS8, EREG, EYA4, ERCC3,
ERF, ERG, ESRRA, ETV5, EXTL3, F9, F13A1, F13B, FABP4, FANCD2, ACSL1, ACSL4, BPTF, FAP, FAT1, FBLN2, FBN1, FBN2, MS4A2, FCN2, FDFT1, FGA, FGF10, FGF13, FOXC1,
FOXD1, FOXE1, FLI1, FLOT2, FMO3, FPR1, FPR2, FRK, NR5A2, NR5A1, FUT3, FUT5, FUT7, GAGE1, GAD1, GAGE2C, GAGE4, GAGE5, GAGE7, GALC, GALNS, LRRC32, GCHFR, GCNT1, GDF2,
GDI2, GEM, GFER, GFI1, B4GALT1, GH1, GHRHR, GHSR, GNAI2, GOLGA2, SFN, GPI, GPR4, CXCR3, GPR19, GRB2, RAPGEF1, GRIA2, GSR, GSS, GSTA2, GSTA4, GSTM4, MSH6, GTF2H3,
GTF2H4, GTS, GYPA, GYPB, GYPE, GZMA, H2AZ1, HADHA, HAL, HAS2, HDGF, CFHR1, HGFAC, UBE2K, HIVEP1, HLA-DOA, HLA-DRB4, HLA-G, HLA-H, HMGB2, HMGB3, FOXA3, HNF4G, ONECUT1, HNRNPA1,
HNRNPK, HNRNPU, HOXA4, HOXA13, HOXB2, HOXB7, HOXB9, HOXC@, HOXC9, HOXC10, HPD, HPR, ERAS, HRG, HSD17B1, HSF1, HSF4, HSPA1L, HSPA8, HSP90AA2P, HSPD1, FOXN2, HTR1B, ICAM2, MRPL58,
ID4, IDUA, IFIT2, IFNA8, IFNW1, IFRD1, IGF2R, IGFBP5, IGFBP6, IGHE, IGSF1, IL4R, IL5, IL12B, IL13RA2, IL16, TNFRSF9, ILF3, ILK, IMPA1, ING2, INPP5D, INSL4, INSRR, IRF7,
ITGA7, ITGA9, ITGAM, ITGAX, ITGB4, ITGB6, ITGB8, ITIH1, ITPKB, JARID2, KCNJ5, KCNQ1, KIF2A, KIR2DS1, KIR3DL2, KISS1, KLK1, KLK2, KLKB1, KLRB1, KNG1, KIF22, KPNA4, KRT14, KRT18,
LASP1, LCK, LCP1, LDHB, LDLR, LETM1, LGALS8, LIMK1, LMNB1, LNPEP, LPL, IRAG2, LRPAP1, LSP1, LTF, LYN, MXD1, SMAD1, MAFG, MARS1, MATK, MAX, MCM5, MCM7, ADAM11,
MECP2, MAP3K1, MAP3K3, MEOX1, MEST, KITLG, CD99, MID1, MIF, CXCL9, MIP, MIPEP, KMT2A, MME, MMP15, MMP19, MNT, MOS, CD200, MPP2, MRE11, MSMB, MSN, MT1B, MT1E,
MT1F, MT1H, MT1M, MT1L, MT3, MTF1, MTNR1A, RNR2, MUC2, MUC3A, MUC6, TRIM37, MMUT, MYBL2, GADD45B, MYH6, MYH9, MYO6, MYO7A, MYO9B, MYOD1, NAB2, CEACAM6, NCAM1, NCBP1,
NCK1, NDUFS1, NDUFS2, NDUFS8, DRG1, NEDD8, NELL1, NEFL, NFATC2, NFIB, NFIL3, NFKB2, NFYB, NGF, NGFR, NHLH1, SNU13, NINJ1, NIT1, NMBR, NOP2, NOS3, CNOT2, CNOT3, NPY,
NPAS2, NPR1, NPTX1, NT5E, NTHL1, NTRK3, ROR1, NUCB2, NUP98, NR4A2, OAP, OAS3, OGN, OPCML, ORM1, OXTR, P2RX1, P2RX3, P2RX4, P2RX5, P2RX7, P2RY1, P2RY2, PEBP1, PAM,
PAPPA, PAWR, PAX3, PAX5, PBX2, PC, PCBP1, PCDH7, PCK2, CDK16, PCYT1A, PDE4A, PDE4D, PDE7A, PDK2, ENPP1, PFDN1, PFKFB4, PGAM1, ABCB4, PHB1, SLC25A3, SERPINA4, SERPINB5, PIGR,
PIK3R2, PITX1, PKD1, PKP1, PKP2, PLAGL2, PLAUR, PLCD1, PLCG1, PLEC, FXYD3, PLOD2, PMAIP1, PMS2, PODXL, POLE, POR, POU3F1, POU3F2, POU3F3, POU3F4, POU4F2, POU4F3, PPA1, MED1,
PPM1A, PPP1CA, PPP2R2B, PPP2R2C, PPP2R5C, PPP2R5E, NPY4R, PRCC, SRGN, PRKCI, PRKCZ, MAP2K2, MAP2K3, MAP2K6, PRL, PRNP, KLK7, PRTN3, PSD, PSMA6, PSMB6, PSMB9, PSMD2, PSMD8, PSPH,
TAS2R38, PTCH1, PTGER4, PTGFRN, QSOX1, PTPN1, PTPN2, PTPRB, PTPRH, PTPRJ, PTPRK, PTX3, PVR, NECTIN1, NECTIN2, PYCR1, RAB1A, RAB5A, RAC2, RAD23A, RAD23B, RAN, RAP2B, PLAAT4, RASA2,
RASGRF2, RBL1, RBM3, RBM4, RECQL, REG1B, RENBP, UPF1, REST, RFC5, TRIM27, RHO, RING1, RNASE1, RNF2, ROCK1, ROM1, RORA, RPA1, RPL3, RPL19, RPL22, RPL29, RPL39, RPN2,
RPS6KA2, RPS6KB1, RPS15A, RRAS, RRM2, RTKN, RXRA, RYR1, S100A1, SORT1, S100A3, S100A7, S100A11, SAA1, SAA2, SCML1, SCN7A, SCNN1A, SCTR, SRL, CCL3, CCL13, CCL25, SDC2, SDCBP,
SDHC, SEL1L, SELE, SRSF7, SFTPC, SCG5, SHC1, FBXW4, SHMT2, ST8SIA1, PMEL, SIPA1, SIX3, SKP1, SLAMF1, SLC1A7, SLC2A3, SLC5A1, SLC6A8, SLC14A1, SLC18A1, SLC18A2, SLC25A1, SMARCB1, SMARCD1,
SMARCE1, SMS, SNCG, SNRPD3, SNX1, SNX2, SOD3, SOS2, SOX1, SOX5, SOX15, SOX12, SPAG4, SPN, SPRR1A, SREBF1, SRF, TRIM21, SSAV1, SSBP1, SSRP1, SSTR1, SSTR3, SSTR5, SSX4,
STAT2, STAT4, STATH, STC1, SULT1E1, ABCC8, XCL2, MAP3K7, TAP2, TARBP2, TAT, TBX2, HNF1A, TCF3, TCF7, TCN1, TCP1, TRA, PPP1R11, CRIPTO3, TDO2, TERF2, TF, TFAM, TFAP2B,
TFF2, TFF3, TFPI, TGFB2, TGM1, THOP1, THPO, TJP1, TLE4, TLR2, TLR3, TLR5, TSPAN8, TMSB4X, CLDN5, TOP2B, TP53BP2, TPBG, TPI1, TPM3, TPM4, TPO, NR2C2, TRAF1, TRE-TTC3-1,
TRO, TRPC1, TRPM2, TRPS1, TSC2, PHLDA2, GFUS, TTK, U2AF1, UBTF, UCN, UGDH, UCK2, UMPS, UNG, UQCRFS1, UTRN, KDM6A, VASP, VAV2, VCL, VDAC2, VEGFB, VGF, VSNL1,
VWF, XDH, XRCC2, YES1, YWHAG, ZFX, ZIC1, ZIC3, MZF1, ZNF143, ZBTB16, TRIM25, ZNF184, ZNF185, SLC30A1, MAP3K12, AIR, ST8SIA4, PRRC2A, CUBN, PTP4A2, YEATS4, CLLS2, MLRL, GATD3,
DVL1P1, H3-4, CDC45, FZD1, FZD8, H3C1, H3C4, H3C3, H3C6, H3C11, H3C8, H3C12, H3C10, H3C2, SPOP, TPST1, KLF11, IRS4, RGS5, PIK3R3, ELP1, HAT1, GAS7, YBX3, COPS3,
CBX4, BHLHE40, DENR, KHSRP, STC2, HSD17B6, OASL, LAMTOR3, PDE5A, EIF3J, VAMP8, RIPK1, TNFSF13, TNFSF9, ADAM15, CD164, RGS11, TNFRSF11A, TRIM24, BANF1, FGF18, INPP4B, FGF16, SOCS2, TSC22D1,
KAT2B, CDK5R1, FCGBP, PER2, ARHGEF7, CDC16, ZPR1, EIF2B5, CPNE3, CCNA1, CPNE1, SKAP2, WASF1, TOP3B, CDK5R2, H3C7, P4HA2, USP13, WASL, BRSK2, BAZ1B, CCRL2, SEMA5A, UBE2M, RPL14,
ARTN, CLDN12, CLDN2, CLDN1, DIRAS3, RGN, NMI, SMC3, P2RX6, AIFM1, CBFA2T2, NEMF, DYRK1B, CTDP1, SLC28A1, EBAG9, IL33R, ZW10, BUB3, SLC33A1, DCLK1, MAGI1, NOG, AIMP1, MAPKAPK2,
CYTH2, TRIP13, TCEAL1, NHERF1, PLAA, RECQL4, SELENOF, LPXN, MYLKP1, MED23, EIF2AK3, ATG5, TBX4, MAGED1, ADAMTS1, EI24, RAB3D, CCL4L2, NR1D1, CLOCK, SPAG6, APOBEC3B, AKAP12, ABCG1, KLK4,
LMTK1, TESMIN, FEZ1, MDC1, PHF14, GREB1, BZW1, ESPL1, SART3, SETD1A, TBKBP1, HDAC4, TOX, DLGAP5, BMS1, GIT2, NUP58, ARHGEF11, ARHGEF17, GINS1, ZEB2, GAB2, C2CD5, RUSC2, MAGI2,
TRIM66, TOX4, ARHGAP25, DLEC1, AMMECR1, HS3ST2, TNFSF15, MED12, NR1D2, THOC1, TANK, PDCD6IP, BCL2L10, TROAP, RANBP9, UBA2, PTPRU, ACTR3, TSPAN2, PPIF, KIF20A, HIPK3, TRAP1, MBNL2, ABI2,
PDZK1IP1, ATP6AP2, TENM1, PSME3, TOPORS, OLIG2, CTDSPL, CDK2AP2, AKAP8, TRAIP, CTPP, IKZF1, SMYD5, HMG20B, KLF2, MYL9, WFDC2, RAPGEF3, MCRS1, FAM3C, MAD2L2, CLEC10A, CAP1, ENOX2, CARM1,
SEMA4D, APPBP2, CIB2, IPO8, IPO7, P3H3, GLRX3, PROCR, AKAP3, MRPL28, CCT2, TXNRD2, MTHFS, CDC42EP3, PDLIM5, SPAG5, MYL12A, RAD51AP1, CAMKK2, SCGB1D2, YKT6, SPINT2, CELF1, EBP, DLL3,
CLDN16, FUT9, AP4B1, POLQ, PLK4, STAG2, SIX2, MAP3K2, CHL1, GIPC1, PLAC1, ARPP21, WDR4, CYSLTR1, SEPTIN9, ALDH1L1, PDE10A, SLC26A1, USP19, NMU, FGL2, MALT1, JTB, BRD8, MORF4,
HNRNPA0, TOMM34, KCNQ1OT1, METAP2, IMMT, SLC27A4, KIF2C, CCDC85B, GLIPR1, KLK11, RAB35, DSTN, PIM2, NUS1P3, NUDT21, OGFR, WWP2, CYB561D2, TOPBP1, ADAMTS13, ADAMTS5, RPP14, KRR1, PRDM5, KIF3A,
HHLA2, PSIP1, FAM107A, TREH, PKP3, NISCH, ANXA10, IRAK3, RASSF8, PADI2, KLF12, PARK7, COPE, VSIG4, STK38, PHB2, ACOT7, OIP5, MGLL, NID2, FRMPD1, FNDC3A, MLXIP, MORC2, RUFY3,
NCBP2, SEPHS1, P2RX2, PAXIP1, NT5C2, DIP2C, MAST1, KDM2A, DAAM1, PLCH1, NCOA6, ERP44, KDM4C, PEG10, NFASC, PHF8, MPRIP, NUP205, TTLL12, LPIN1, RGL1, ATG4B, ARL6IP1, ACSBG1, SULF1,
RHOBTB2, SIK2, PHLPP1, OTUD3, USP22, SASH1, SYNM, SYNE1, ZNF629, PPP1R13B, TNS2, UFL1, SIK3, SIRT4, KCNH4, SLC44A1, ABCB10, ICMT, GCAT, CBX5, TRAM1, ETHE1, DAAM2, POFUT1, SCRIB,
MMD, PRAME, RBFOX2, RASD2, CDK20, PADI4, PDSS1, HEBP2, AMACR, CORO1C, DAPK2, PHLDA3, BACE1, POLA2, TRIM29, SLC7A11, TMEFF2, GABARAPL1, BAMBI, KLK5, NOCT, MTO1, NIPBL, RAB26, MOB4,
DCAF12, BRMS1, MXRA5, SOSTDC1, CLIC4, TSLIG3A, GLCE, CHD5, KLK13, HERC4, DCAF4, KIFBP, TES, RSL1D1, INTS1, TIAM2, NKX2-8, FBXO8, FBXO6, FBXO4, MYCBP, GNL3, SEZ6L2, AATF, MYEOV,
GREM1, VCX, HBP1, PABPC1, NPTN, ACAD8, ANKRD1, NSG1, B3GAT1, INVS, GPR78, C5AR2, ERLEC1, LSM1, LAMTOR2, NTMT1, ATAD2, CPS1-IT1, UBE2T, STXBP6, LINC00339, SCG3, NXT1, MYLIP, CLEC2D,
RACGAP1, USP25, CARD10, OLA1, SENP1, CPSF1, EEF2K, RMC1, OBP2A, BICRA, EFEMP2, SPANXA1, ADGRE2, CXXC1, KLK12, RRM2B, DUOX2, NOX4, SYCP3, DEF6, GEMIN4, MBL3P, HDGFL3, TRAT1, PARD6A,
DERL2, DESI2, ADIPOR1, ANGPTL4, RLIM, SDF4, LEF1, PLEKHO1, HERC5, IPO11, PLCE1, CPA4, CLDN18, IGF2-AS, ABI3, PHF20, TBC1D7, TFDP3, GOLM1, BPIFA1, SLC25A37, GASK1B, PLAC8, TNFRSF12A, HOOK1,
UBR5, PPME1, SCARA3, YTHDF2, ISYNA1, GTSE1, DTL, LARS1, ANAPC11, VTA1, LGSN, ARMCX3, AZIN1, RTRAF, SF3B6, MPC1, ACSL5, ZNF44, TMEM8B, CDK12, ADA2, SPA17, LRP1B, BCO1, FXYD5,
FTHL17, SETD4, CYTL1, WNT4, ANLN, RIN2, MIEF1, RBM47, EPB41L4A-DT, DDX49, EPB41L4B, UGT1A10, UGT1A6, EGLN1, LZTFL1, L1TD1, PAF1, TMEM106B, CRLS1, RRN3, LY6K, PPP1R12C, BNC2, ZCCHC10, TRPM7,
CASZ1, DUS2, BANP, PINX1, HCFC1R1, TESC, TUG1, PHIP, ATG16L1, SLC38A4, RALGPS2, CDCA8, PRMT6, TRIM62, UBA6, TMEM100, QRSL1, LAPTM4B, HJURP, LRRC59, MCM10, MACROH2A2, GPRC5D, DDX43, SAGE1,
IL17RB, CHRNA9, FERMT1, SLC39A4, DEPDC1, NSUN5, POLR3B, CCDC88A, DOK4, CCAR1, EXOC1, CMTR2, KDM3A, CAND1, ARHGAP15, BRK1, GABRQ, GPRC5C, MESP1, BAIAP2L1, ALG1, PCDHGB6, SUSD2, CTNNBL1, GKN1,
CHST7, EIF5A2, POLE4, SUCNR1, SPHK2, RAD18, TCIM, COXFA4L2, DHX33, BMAL2, DUSP22, EMSY, OTUD7B, KIF15, CTNNBIP1, PDXP, KNL1, CASS4, TIGAR, GOPC, PAK5, DENND11, ARFGEF3, SMAGP, PBXIP1,
RHOJ, RAB22A, CYP20A1, SPC25, AS3MT, BIRC6, CNOT6, NLN, KIDINS220, MTUS1, ZNF398, PCDH10, MRTFA, TRMT9B, SH3RF1, ZSWIM5, SEMA4G, MARK4, SUGP1, CCAR2, MUC3B, PTBP2, SCAF1, KMT2C, SINHCAF,
IL21, RXFP1, SAV1, FKBP10, MRPL17, FKBPL, CLSPN, KIF13A, PRDM14, TSPYL2, PERP, MCCC2, SAMSN1, MOAP1, FN3K, IFIH1, CARD9, PDLIM2, ARHGEF28, ZSCAN31, FBRS, SOX17, KLHL25, ATG3, GPR135,
SMURF2, MEAF6, ILRUN, IL25, PORCN, NIBAN2, DCLRE1B, PCDH20, UBE2Z, BRD9, CAPRIN2, DDA1, AHNAK, NABP2, PRRG4, ELOVL6, RETREG2, DERL1, HMGN5, CDC73, SLC52A2, TIPE2, MCPH1, ARHGAP10, CENPU,
AAGAB, SNIP1, NAA40, PEAK1, LPCAT1, CCNP, NOL10, DENND2D, ATAT1, GRHL2, NAA25, LCAL1, TUBA4B, BAIAP2L2, VCPIP1, RNF34, HKDC1, ALPK1, TRIM45, FER1L4, PDGFD, EPC1, ULBP1, TNKS2, ITIH5,
ZNF436, SETD7, LNPK, DCSTAMP, TXNDC5, PDRG1, DIAPH3, DOCK8, RNF146, QTRT1, ZNF93, INO80B, DDX59, SCRT1, BCL2L12, DYNLRB1, SESN2, CRISPLD2, RIOK1, ATG10, MARVELD1, HDAC10, RASSF4, CCDC8, TMPRSS13,
USP44, EVA1A, ASCC2, SPATC1L, ZCCHC9, TCHP, CHCHD5, GINS4, AKT1S1, COG8, DOT1L, LZTS2, BRSK1, PLPP5, RHOXF2, SRRM4, MAP1LC3A, IL38, PPP1R9B, CCDC54, LNX1, POFUT3, LINC00467, PHF5A, TRIM52,
HAVCR2, ORAI1, TMEM209, NUDCD1, TOX2, ATG4D, FRMD5, MIR22HG, ABCC11, NKD1, SLC22A16, TSPYL5, CNOT12, DIXDC1, GFM1, SCIN, LMLN, NAV3, TRIM15, UBE3B, PAPLN, KLC4, DUOXA1, RCCD1, MARVELD3,
TIMD4, TMEM88, MTG1, CHMP4C, DNER, BPIFB1, REEP6, MAPK1IP1L, OPN4, FOXQ1, MYL12B, PRRT2, MED8, AZIN2, MCM3AP-AS1, CSMD3, STK11IP, FMNL2, GALNT13, FBXO32, TSGA13, PTPMT1, VASN, ATG4A, KCTD12,
FBXO17, LRRC42, ZNF501, BATF2, DNTTIP1, NUS1, MRGPRD, THEM4, SCGB3A2, DCD, TWIST2, PRAP1, TMEM45B, ADSS1, SENP8, MTFMT, NOXO1, TMEM219, MSI2, OVCA2, SPNS2, TIPE1, ZNF57, TPRG1L, GJB4,
GOLT1A, TMEM125, IQGAP3, ARHGEF19, BHLHE23, RBM45, REG3G, OSR1, KCNH8, CRYBG3, DCBLD2, TMPRSS11B, IL31RA, AFAP1L1, CD109, CKS1BP7, ACTRT1, MUC17, GATA5, UBE2F, CACUL1, SESN3, PIWIL4, PRIMA1, PWAR1,
LINC00052, TMED6, QTGAL, RBFOX3, ARHGAP27P1, KCTD11, WIPF2, CCBE1, SPC24, LINC00662, ZNF569, IL23R, YDJC, LINC00342, XXYLT1, RNF38, NCBP2AS2, AMOT, VKORC1L1, PEBP4, TMEM74, LINGO2, RASEF, SLC5A8, DGKH,
GPR180, FSIP1, TRPV3, IFNLR1, CITED4, PAQR7, POFUT4, LINC00858, ADAMTS18, ASXL1, SYNPO2, RHOV, NLRP6, CLYBL, ARID2, MLKL, NLRP7, APOBEC3A, TMEM17, LIPH, TUBB, LGI3, NAIF1, ARMC3, DLEU7,
FOXK1, MTURN, SACK1B, CERS6, MEIOB, CT47A11, PCSK9, GK5, NUTM1, FRMD3, ARHGAP30, TAB3, SGMS1, SEC14L3, CSNK2A3, TRHDE-AS1, LINC00922, PGP, FBXL19-AS1, PICART1, NEK8, CXCL17, ZNF763, WDR62, MIR7-3HG,
ZNF875, RSPO1, ZNF326, MIF-AS1, STPG4, RABL3, IGSF10, DLX6-AS1, SCAI, FAM133A, TRARG1, CELIAC2, NANOS2, GADL1, ZC3H12D, TSPAN33, CPP, ZNF677, CYCSP51, SERINC2, PWAR4, CFAP100, FAM111B, C12orf42, HSD11B1L,
TMEM205, SBSN, NEXN-AS1, RAB15, USP17L2, IL31, TIPE3, CCL4L1, BEND4, HES3, USP17L9P, ARLN, CASC15, DUOXA2, MIRLET7A3, MIRLET7G, MIR100, MIR106B, MIR125B2, MIR128-2, MIR129-1, MIR148A, MIR15A, MIR16-1, MIR188,
MIR192, MIR211, MIR215, MIR217, MIR26A1, MIR296, MIR29C, MIR302A, MIR30B, MIR7-1, MIR7-2, MIR7-3, MIR92A1, MIR95, YBX3P1, MAP1LC3C, MIAT, ANKRD18B, ZFAS1, MIR133B, MIR326, MIR337, MIR342, MIR372, MIR373,
LNCR1, CISD2, MIR377, MIR424, MIR425, CT45A1, MIR31HG, MIR448, MIR362, MIR363, MIR202, MIR498, MIR520E, MIR520F, MIR500A, MIR510, LINC00589, HYCC1, MIR483, MIR484, MIR455, LEF1-AS1, SNHG6, CASC16, NR2F2-AS1,
MT1IP, H3P16, GAGE2B, LINC00598, LINC00273, CASTOR1, CT47A7, FOXD4L5, MIR545, MIR542, SNORA80E, SNORD78, MIR421, MIR557, MIR563, MIR569, MIR570, MIR574, MIR576, MIR584, MIR590, MIR600, MIR601, MIR605, MIR616,
MIR623, MIR625, MIR628, MIR629, MIR630, MIR92B, MIG7, INS-IGF2, CASC8, LINC00163, CT47A10, CT47A9, CT47A8, CT47A6, CT47A5, CT47A4, CT47A3, CT47A2, CT47A1, USP17L24, USP17L25, USP17L26, USP17L27, USP17L28, USP17L29,
USP17L30, SPANXA2, OIP5-AS1, NBAT1, GAGE2A, LOC730101, CEMP1, MIR769, MIR766, MIR802, HPP1, MIR675, VTRNA2-1, MIR875, MIR374B, MIR935, MIR940, MIR944, MIR874, MIR939, MIR297, MIR365A, IQANK1, VPS9D1-AS1, MSTO2P,
AGAP2-AS1, LINC00887, FOXO6, TRAP, DIP, LINC00426, CASC11, SLC9A3-AS1, MIR1275, MIR1915, MIR1247, MIR1258, MIR1207, MIR1269A, MIR1827, MIR664A, MIR1290, MIR1262, BABAM2-AS1, MIR718, MIR449C, H3P41, MIR3182, MIR4301, MIR2861,
MIR3127, MIR4326, MIR3196, MIR3917, MIR3662, MIR3666, MALINC1, LINC00963, HOTAIRM1, LINC01234, LINC01354, TTN-AS1, LINC00665, ADAMTS9-AS2, CT47A12, EGFR-AS1, P2RX5-TAX1BP3, MIR4458, MIR3591, MIR4715, MIR4423, SPRY4-IT1, NNT-AS1, BED, PCAT1,
MIR5689, MIR5195, LINC-ROR, APOBEC3A_B, LINC01436, NPY4R2, LSINCT5, BLACAT1, CASC9, GATA2-AS1, LINC01186, LINC01537, TRPM2-AS, PCBP2-OT1, MIR7515, MIR6515, GHET1, LOC102723971, GATD3B, LOC102724560, TP53COR1, MIR9500, MIR217HG, GACAT3, UPK3B,
KCNK15-AS1, MDC1-AS1, SIRT1-AS, TBC1D7-LOC100130357, LOC107987479, PRAL, SNORD138, LOC110806263, LYNX1-SLURP2, MUC5B-AS1, LNCRNA-ATB, RCC2-AS1, H3P9, H3P8, H3P5
